CTD-2207O23.11
Homo sapiens, miEAA, NPInter precursor

microRNAs (2):
- hsa-mir-6838
- hsa-mir-107
